purine-containing compound transmembrane transport
Rattus norvegicus, Gene Ontology annotations

The process in which a purine-containing compound is transported across a membrane. A purine-containing compound is any compound that contains purine or a formal derivative thereof.

Identifier: GO:0072530
Synonyms: purine-containing compound membrane transport
Parent terms: is a transmembrane transport; is a nitrogen compound transport
Child terms with annotated genes: purine nucleoside transmembrane transport (7); acetyl-CoA transmembrane transport (1); coenzyme A transmembrane transport (4); NAD transmembrane transport (5); mitochondrial ADP transmembrane transport (5); purine nucleotide import into lysosome (1); 5'-adenylyl sulfate transmembrane transport (2); 3'-phospho-5'-adenylyl sulfate transmembrane transport (2); guanine nucleotide transmembrane transport (11); purine nucleobase transmembrane transport (8); mitochondrial ATP transmembrane transport (8)
Aspect: biological process
Evidence codes: IEA electronic annotation

Genes annotated directly (1):
- Slc17a9 (solute carrier family 17 member 9): involved in, IEA

Further genes annotated to more specific terms (40):
- Aqp9 (aquaporin 9)
- Psd (pleckstrin and Sec7 domain containing)
- Slc25a51l1 (solute carrier family 25, member 51 like 1)
- Abcc4 (ATP binding cassette subfamily C member 4)
- Slc28a2 (solute carrier family 28 member 2)
- Slc25a4 (solute carrier family 25 member 4)
- Slc25a24 (solute carrier family 25 member 24)
- Abcc5 (ATP binding cassette subfamily C member 5)
- Slc25a47 (solute carrier family 25, member 47)
- Dna2 (DNA replication helicase/nuclease 2)
- Lrrc8a (leucine rich repeat containing 8 VRAC subunit A)
- Shoc2 (SHOC2 leucine-rich repeat scaffold protein)
- Slc29a3 (solute carrier family 29 member 3)
- Slc25a52 (solute carrier family 25, member 52)
- Slc25a26 (solute carrier family 25 member 26)
- Slc33a1 (solute carrier family 33 member 1)
- Slc25a41 (solute carrier family 25, member 41)
- Slc25a31 (solute carrier family 25 member 31)
- Slc29a1 (solute carrier family 29 member 1)
- Slc35b3 (solute carrier family 35 member B3)
- Slc29a2 (solute carrier family 29 member 2)
- Slc25a5 (solute carrier family 25 member 5)
- Lrrc8e (leucine rich repeat containing 8 VRAC subunit E)
- Slc25a16 (solute carrier family 25 member 16)
- Slc46a2 (solute carrier family 46, member 2)
- LOC120101643 (sodium/nucleoside cotransporter 2-like)
- Slc28a1 (solute carrier family 28 member 1)
- Slc25a17 (solute carrier family 25 member 17)
- Lrrc8c (leucine rich repeat containing 8 VRAC subunit C)
- Adcy10 (adenylate cyclase 10)
- Slc25a5l1 (solute carrier family 25 member 5 like 1)
- Slc19a1 (solute carrier family 19 member 1)
- Slc25a23 (solute carrier family 25 member 23)
- LOC120101644 (sodium/nucleoside cotransporter 2-like)
- Slc25a51 (solute carrier family 25, member 51)
- Slc35b2 (solute carrier family 35 member B2)
- Slc28a3 (solute carrier family 28 member 3)
- Slc25a42 (solute carrier family 25, member 42)
- Lrrc8b (leucine rich repeat containing 8 VRAC subunit B)
- Slc43a3 (solute carrier family 43, member 3)
